Compound: ISRADIPINE
Species: Homo sapiens
Database: Probes & Drugs

Targets (32):
- NR1I2 (nuclear receptor subfamily 1 group I member 2): biochemical pActivity 5.28
- CACNA1D (calcium voltage-gated channel subunit alpha1 D): blocker, inhibitor; biochemical pActivity 8.2; cellular pActivity 6.66
- SCN5A (sodium voltage-gated channel alpha subunit 5): cellular pActivity 5.53
- SLC6A3 (solute carrier family 6 member 3): biochemical pActivity 4.58
- CACNA1S (calcium voltage-gated channel subunit alpha1 S): blocker; drug target
- TBXA2R (thromboxane A2 receptor): biochemical pActivity 4.7
- CACNB2 (calcium voltage-gated channel auxiliary subunit beta 2): inhibitor
- ALOX15 (arachidonate 15-lipoxygenase): biochemical pActivity 4.8
- OPRK1 (opioid receptor kappa 1): biochemical pActivity 4.97
- CYP2C8 (cytochrome P450 family 2 subfamily C member 8): biochemical pActivity 5.3
- KCNH2 (potassium voltage-gated channel subfamily H member 2): biochemical pActivity 4.3
- PDE4D (phosphodiesterase 4D): biochemical pActivity 5.05
- ADORA3 (adenosine A3 receptor): biochemical pActivity 4.69
- CACNA2D2 (calcium voltage-gated channel auxiliary subunit alpha2delta 2): inhibitor
- OPRD1 (opioid receptor delta 1): biochemical pActivity 4.96
- PDE3A (phosphodiesterase 3A): biochemical pActivity 4.64
- CCKBR (cholecystokinin B receptor): biochemical pActivity 4.47
- CYP2C9 (cytochrome P450 family 2 subfamily C member 9): biochemical pActivity 4.7
- KMT2A (lysine methyltransferase 2A): biochemical pActivity 4.4
- MLNR (motilin receptor): biochemical pActivity 4.83
- CYP2D6 (cytochrome P450 family 2 subfamily D member 6 (gene/pseudogene)): biochemical pActivity 5.32
- CACNA1C (calcium voltage-gated channel subunit alpha1 C): blocker; drug target
- NR3C1 (nuclear receptor subfamily 3 group C member 1): biochemical pActivity 4.82
- CACNA1F (calcium voltage-gated channel subunit alpha1 F): antagonist; biochemical pActivity 6.7
- ABCB11 (ATP binding cassette subfamily B member 11): cellular pActivity 4.55
- CACNA1H (calcium voltage-gated channel subunit alpha1 H): inhibitor
- CACNA2D1 (calcium voltage-gated channel auxiliary subunit alpha2delta 1): inhibitor
- MEN1 (menin 1): biochemical pActivity 4.4
- CYP2C19 (cytochrome P450 family 2 subfamily C member 19): biochemical pActivity 4.7
- CYP3A4 (cytochrome P450 family 3 subfamily A member 4): biochemical pActivity 5.0
- LEF: biochemical pActivity 4.9
- CYP1A2 (cytochrome P450 family 1 subfamily A member 2): biochemical pActivity 4.53
